Curated Gene Ontology annotations of one organism
Evidence codes: EXP inferred from experiment; ISS sequence or structural similarity

cell surface (cellular component, GO:0009986)
- C3 (Complement C3): located in, ISS

classical-complement-pathway C3/C5 convertase complex (cellular component, GO:0005601)
- C3: part of, ISS

extracellular region (cellular component, GO:0005576)
- P86541 (Cytotoxin 10): located in, EXP PMID:20203422; located in, EXP PMID:26456928
- P86538 (Cytotoxin 2a): located in, EXP PMID:26456928; located in, EXP PMID:20203422
- P86545 (Thrombin-like enzyme TLP): located in, EXP PMID:20203422
- P86540 (Cytotoxin 8): located in, EXP PMID:20203422; located in, EXP PMID:26456928
- P29182 (Weak neurotoxin 8): located in, EXP PMID:2060629
- P19859 (Kunitz-type serine protease inhibitor): located in, EXP PMID:2262001
- P86543 (Cysteine-rich venom protein): located in, EXP PMID:20203422
- P86542 (Phospholipase A2 3): located in, EXP PMID:20203422
- P86382 (Cytotoxin 7): located in, EXP PMID:20203422; located in, EXP PMID:26456928
- A0A0U5AUY6 (Cytotoxin 9): located in, EXP PMID:20203422; located in, EXP PMID:26456928
- P86539 (Cytotoxin 3a): located in, EXP PMID:20203422
- P25672 (Long neurotoxin 4): located in, EXP PMID:7326259
- P25669 (Long neurotoxin 2): located in, EXP PMID:992083
- P86544 (Muscarinic toxin-like protein 1): located in, EXP PMID:20203422
- P01447 (Cytotoxin 1): located in, EXP PMID:4332596
- P62377 (Cytotoxin-like basic protein): located in, EXP PMID:3566773
- Q9PTT0 (Cobrotoxin homolog): located in, EXP PMID:8443154
- C3: located in, ISS
- B3EWR3 (Cytotoxin NN-32): located in, EXP PMID:21530568
- P25668 (Long neurotoxin 1): located in, EXP PMID:5125232
- C0HM09 (Alpha-elapitoxin-Nn3a): located in, EXP PMID:35418867
- P01440 (Cytotoxin 2): located in, EXP PMID:4340873
- P29180 (Weak neurotoxin 6): located in, EXP PMID:2060629
- P25673 (Long neurotoxin 5): located in, EXP PMID:3324114
- P29181 (Weak neurotoxin 7): located in, EXP PMID:2060629
- P24780 (Cytotoxin 3): located in, EXP PMID:6525197
- C0HM08 (Alpha-elapitoxin-Nn2a): located in, EXP PMID:35418867
- P29179 (Weak neurotoxin 5): located in, EXP PMID:2060629

plasma membrane (cellular component, GO:0005886)
- CHRNA1 (Acetylcholine receptor subunit alpha): located in, ISS

postsynaptic membrane (cellular component, GO:0045211)
- CHRNA1: located in, ISS

symbiont cell surface (cellular component, GO:0106139)
- C3: is active in, ISS

complement activation, GZMK pathway (biological process, GO:0160257)
- C3: involved in, ISS

complement activation, alternative pathway (biological process, GO:0006957)
- C3: involved in, ISS

complement activation, classical pathway (biological process, GO:0006958)
- C3: involved in, ISS

complement activation, lectin pathway (biological process, GO:0001867)
- C3: involved in, ISS

opsonization (biological process, GO:0008228)
- C3: involved in, ISS

A2-type glycerophospholipase activity (molecular function, GO:0004623)
- P86542: enables, ISS

antigen binding (molecular function, GO:0003823)
- C3: enables, ISS

metalloendopeptidase inhibitor activity (molecular function, GO:0008191)
- P01140 (Venom nerve growth factor): enables, ISS

Organism: Naja naja
